microRNA set: NONHSAG040254
Species: Homo sapiens
Database: miEAA, NPInter mature

microRNAs (2):
hsa-miR-192-3p, hsa-miR-215-5p
